focal dystonia
Caenorhabditis elegans, Alliance of Genome Resources disease annotations

A dystonia that is localized to a specific part of the body.

Identifier: DOID:0050836
Synonyms: focal dystonias; focal dystonia, task-specific; FTSD; Musician's Dystonia; occupational cramp; occupational dystonia
Parent terms: is a dystonia
Child terms with annotated genes: dystonia 24 (1); X-linked dystonia-parkinsonism (1); blepharospasm (1)
Evidence codes: IEA electronic annotation

Associated genes (3):
- ooc-5 (Torsin-like protein): implicated via orthology, IEA based on Tor1a (Mmu)
- tor-1 (Torsin): implicated via orthology, IEA based on Tor1a (Mmu)
- tor-2 (Torsin): implicated via orthology, IEA based on Tor1a (Mmu)

Further genes annotated to more specific terms (3):
anoh-1 dop-1 taf-1
